# ELDR (EGFR long non-coding downstream RNA)

Organism: Homo sapiens
Source: LncTarD

Positively regulated targets (1):
- EGFR (epidermal growth factor receptor): Oral squamous cell carcinoma, ceRNA(miR-7), cell proliferation(+);colony formation(+); PMID 33043604

Targets, other relation (1):
- ILF3 (interleukin enhancer binding factor 3): Oral squamous cell carcinoma, interact with protein, cell proliferation(+);colony formation(+);EGFR signaling pathway(+); PMID 33043604
